Sarcophilus harrisii: curated Gene Ontology annotations (part 2 of 2)
Source: UniProt-GOA
Evidence codes: ISS sequence or structural similarity

energy homeostasis (biological process, GO:0097009)
- PPARGC1A: involved in, ISS
- FLCN: involved in, ISS

entrainment of circadian clock (biological process, GO:0009649)
- GNAQ: involved in, ISS (occurs in pinealocyte)

epithelial cell differentiation (biological process, GO:0030855)
- TGFB2: acts upstream of, ISS

epithelial to mesenchymal transition (biological process, GO:0001837)
- TGFB2: involved in, ISS

esophagus smooth muscle contraction (biological process, GO:0014846)
- SULF1: involved in, ISS

extrinsic apoptotic signaling pathway (biological process, GO:0097191)
- TGFB2: involved in, ISS

eye development (biological process, GO:0001654)
- TGFB2: involved in, ISS

glial cell migration (biological process, GO:0008347)
- TGFB2: involved in, ISS

glial cell-derived neurotrophic factor receptor signaling pathway (biological process, GO:0035860)
- SULF1: involved in, ISS

glomerulus development (biological process, GO:0032835)
- PTPRO: involved in, ISS

glucose homeostasis (biological process, GO:0042593)
- MBD5 (Methyl-CpG-binding domain protein 5): involved in, ISS

hair follicle development (biological process, GO:0001942)
- TGFB2: involved in, ISS

heart development (biological process, GO:0007507)
- TGFBR1: involved in, ISS
- TGFB2: involved in, ISS

heart morphogenesis (biological process, GO:0003007)
- TGFB2: involved in, ISS

hemopoiesis (biological process, GO:0030097)
- FLCN: involved in, ISS

heparan sulfate proteoglycan metabolic process (biological process, GO:0030201)
- SULF1: involved in, ISS

hyaluronan biosynthetic process (biological process, GO:0030213)
- HAS2: involved in, ISS

in utero embryonic development (biological process, GO:0001701)
- FLCN: involved in, ISS

inflammatory response to antigenic stimulus (biological process, GO:0002437)
- HMGB2: involved in, ISS

innervation (biological process, GO:0060384)
- SULF1: involved in, ISS

intracellular signal transduction (biological process, GO:0035556)
- TGFBR1: involved in, ISS
- FLCN: involved in, ISS

intrinsic apoptotic signaling pathway in response to DNA damage (biological process, GO:0008630)
- CRIP1: involved in, ISS

kidney development (biological process, GO:0001822)
- SULF1: involved in, ISS

lamellipodium assembly (biological process, GO:0030032)
- PTPRO: involved in, ISS

leukocyte proliferation (biological process, GO:0070661)
- F2RL1: involved in, ISS

limb joint morphogenesis (biological process, GO:0036022)
- SULF1: involved in, ISS

mature conventional dendritic cell differentiation (biological process, GO:0097029)
- F2RL1: involved in, ISS

mesenchymal cell differentiation (biological process, GO:0048762)
- TGFBR1: involved in, ISS

mesenchyme migration (biological process, GO:0090131)
- ACTA1: involved in, ISS
- ACTG2: involved in, ISS

mitochondrial electron transport, NADH to ubiquinone (biological process, GO:0006120)
- MT-ND1: involved in, ISS

mitochondrial fission (biological process, GO:0000266)
- DNM1L: involved in, ISS

mitochondrial respiratory chain complex I assembly (biological process, GO:0032981)
- MT-ND1: involved in, ISS

monocyte chemotaxis (biological process, GO:0002548)
- PTPRO: involved in, ISS

negative regulation of DNA-templated transcription (biological process, GO:0045892)
- CAPN3: involved in, ISS

negative regulation of ERK1 and ERK2 cascade (biological process, GO:0070373)
- FLCN: involved in, ISS

negative regulation of Rho protein signal transduction (biological process, GO:0035024)
- FLCN: involved in, ISS

negative regulation of TOR signaling (biological process, GO:0032007)
- FLCN: involved in, ISS

negative regulation of angiogenesis (biological process, GO:0016525)
- SULF1: involved in, ISS

negative regulation of apoptotic process (biological process, GO:0043066)
- CAPN3: involved in, ISS

negative regulation of canonical Wnt signaling pathway (biological process, GO:0090090)
- PTPRO: involved in, ISS

negative regulation of cell growth (biological process, GO:0030308)
- TGFB2: involved in, ISS

negative regulation of cell migration (biological process, GO:0030336)
- SULF1: involved in, ISS

negative regulation of cell population proliferation (biological process, GO:0008285)
- TGFB2: involved in, ISS

negative regulation of cell proliferation involved in kidney development (biological process, GO:1901723)
- FLCN: involved in, ISS

negative regulation of endothelial cell proliferation (biological process, GO:0001937)
- SULF1: involved in, ISS

negative regulation of epithelial cell proliferation (biological process, GO:0050680)
- TGFB2: involved in, ISS

negative regulation of fibroblast growth factor receptor signaling pathway (biological process, GO:0040037)
- SULF1: involved in, ISS

negative regulation of gene expression (biological process, GO:0010629)
- HMGB2: involved in, ISS
- OLFM1: involved in, ISS

negative regulation of inflammatory response (biological process, GO:0050728)
- PTGIS: involved in, ISS

negative regulation of macrophage cytokine production (biological process, GO:0010936)
- TGFB2: involved in, ISS

negative regulation of myoblast proliferation (biological process, GO:2000818)
- MSTN (Growth/differentiation factor 8): involved in, ISS

negative regulation of neuron apoptotic process (biological process, GO:0043524)
- PPARGC1A: involved in, ISS

negative regulation of nitric oxide biosynthetic process (biological process, GO:0045019)
- PTGIS: involved in, ISS

negative regulation of phosphatidylinositol 3-kinase/protein kinase B signal transduction (biological process, GO:0051898)
- FLCN: involved in, ISS

negative regulation of prostatic bud formation (biological process, GO:0060686)
- SULF1: involved in, ISS

negative regulation of protein sumoylation (biological process, GO:0033234)
- CAPN3: involved in, ISS

negative regulation of satellite cell differentiation (biological process, GO:1902725)
- MSTN: involved in, ISS

negative regulation of skeletal muscle satellite cell proliferation (biological process, GO:1902723)
- MSTN: involved in, ISS

negative regulation of transcription by RNA polymerase II (biological process, GO:0000122)
- FLCN: involved in, ISS

phototransduction, visible light (biological process, GO:0007603)
- GNAQ: involved in, ISS (occurs in pinealocyte)

podocyte differentiation (biological process, GO:0072112)
- PTPRO: involved in, ISS

positive regulation of BMP signaling pathway (biological process, GO:0030513)
- SULF1: involved in, ISS

positive regulation of DNA-templated transcription (biological process, GO:0045893)
- PPARGC1A: involved in, ISS
- CAPN3: involved in, ISS
- TGFBR1: involved in, ISS

positive regulation of ERK1 and ERK2 cascade (biological process, GO:0070374)
- F2RL1: involved in, ISS

positive regulation of Rho protein signal transduction (biological process, GO:0035025)
- F2RL1: involved in, ISS

positive regulation of SMAD protein signal transduction (biological process, GO:0060391)
- TGFB2: involved in, ISS

positive regulation of TOR signaling (biological process, GO:0032008)
- FLCN: involved in, ISS

positive regulation of Wnt signaling pathway (biological process, GO:0030177)
- SULF1: involved in, ISS

positive regulation of adenosine receptor signaling pathway (biological process, GO:0060168)
- ACP3: involved in, ISS

positive regulation of angiogenesis (biological process, GO:0045766)
- PTGIS: involved in, ISS

positive regulation of apoptotic process (biological process, GO:0043065)
- FLCN: involved in, ISS

positive regulation of cardioblast differentiation (biological process, GO:0051891)
- TGFB2: involved in, ISS

positive regulation of cell adhesion mediated by integrin (biological process, GO:0033630)
- TGFB2: involved in, ISS

positive regulation of cell migration (biological process, GO:0030335)
- F2RL1: involved in, ISS

positive regulation of cell population proliferation (biological process, GO:0008284)
- TGFB2: involved in, ISS

positive regulation of chemokine production (biological process, GO:0032722)
- F2RL1: involved in, ISS

positive regulation of chemotaxis (biological process, GO:0050921)
- F2RL1: involved in, ISS

positive regulation of cytokinesis (biological process, GO:0032467)
- PKP4: involved in, ISS

positive regulation of cytosolic calcium ion concentration (biological process, GO:0007204)
- F2RL1: involved in, ISS

positive regulation of endothelial cell proliferation (biological process, GO:0001938)
- TGFBR1: involved in, ISS

positive regulation of epithelial cell migration (biological process, GO:0010634)
- TGFB2: involved in, ISS

positive regulation of epithelial to mesenchymal transition (biological process, GO:0010718)
- OLFM1: involved in, ISS
- TGFB2: involved in, ISS

positive regulation of execution phase of apoptosis (biological process, GO:1900119)
- PTGIS: involved in, ISS

positive regulation of gene expression (biological process, GO:0010628)
- ACTA1: involved in, ISS (has input UniProtKB:E1C3A6)
- HMGB2: involved in, ISS
- OLFM1: involved in, ISS
- TGFBR1: involved in, ISS
- ACTG2: involved in, ISS (has input UniProtKB:E1C3A6)

positive regulation of growth hormone receptor signaling pathway (biological process, GO:0060399)
- MBD5: involved in, ISS

positive regulation of heart contraction (biological process, GO:0045823)
- TGFB2: involved in, ISS

positive regulation of integrin biosynthetic process (biological process, GO:0045726)
- TGFB2: acts upstream of, ISS

positive regulation of neuron apoptotic process (biological process, GO:0043525)
- TGFB2: involved in, ISS

positive regulation of peroxisome proliferator activated receptor signaling pathway (biological process, GO:0035360)
- PTGIS: involved in, ISS

positive regulation of phosphatidylinositol 3-kinase/protein kinase B signal transduction (biological process, GO:0051897)
- F2RL1: involved in, ISS
- TGFB2: involved in, ISS

positive regulation of protein secretion (biological process, GO:0050714)
- TGFB2: involved in, ISS

positive regulation of proteolysis (biological process, GO:0045862)
- CAPN3: involved in, ISS

positive regulation of pseudopodium assembly (biological process, GO:0031274)
- F2RL1: involved in, ISS

positive regulation of renin secretion into blood stream (biological process, GO:1900135)
- F2RL1: involved in, ISS

positive regulation of satellite cell activation involved in skeletal muscle regeneration (biological process, GO:0014718)
- CAPN3: involved in, ISS

positive regulation of smooth muscle cell proliferation (biological process, GO:0048661)
- SULF1: involved in, ISS

positive regulation of stress-activated MAPK cascade (biological process, GO:0032874)
- TGFB2: involved in, ISS

positive regulation of timing of catagen (biological process, GO:0051795)
- TGFB2: involved in, ISS

positive regulation of transcription by RNA polymerase II (biological process, GO:0045944)
- PPARGC1A: involved in, ISS
- MITF (BHLH domain-containing protein): involved in, ISS

positive regulation of transforming growth factor beta receptor signaling pathway (biological process, GO:0030511)
- FLCN: involved in, ISS

positive regulation of type II interferon production (biological process, GO:0032729)
- F2RL1: involved in, ISS

positive regulation of urine volume (biological process, GO:0035810)
- HAS2: involved in, ISS

prostaglandin biosynthetic process (biological process, GO:0001516)
- PTGIS: involved in, ISS

protein-containing complex assembly (biological process, GO:0065003)
- CAPN3: involved in, ISS

proteolysis (biological process, GO:0006508)
- CAPN3: involved in, ISS

regulation of Rho protein signal transduction (biological process, GO:0035023)
- PKP4: involved in, ISS

regulation of TOR signaling (biological process, GO:0032006)
- FLCN: involved in, ISS

regulation of canonical NF-kappaB signal transduction (biological process, GO:0043122)
- CAPN3: involved in, ISS

regulation of cell population proliferation (biological process, GO:0042127)
- TGFB2: involved in, ISS

regulation of epithelial to mesenchymal transition (biological process, GO:0010717)
- TGFBR1: involved in, ISS

regulation of gene expression (biological process, GO:0010468)
- TGFBR1: involved in, ISS

regulation of glomerular filtration (biological process, GO:0003093)
- PTPRO: involved in, ISS

regulation of multicellular organism growth (biological process, GO:0040014)
- MBD5: involved in, ISS

regulation of neurogenesis (biological process, GO:0050767)
- HMGB2: involved in, ISS

regulation of pro-B cell differentiation (biological process, GO:2000973)
- FLCN: involved in, ISS

regulation of sensory perception of pain (biological process, GO:0051930)
- ACP3: involved in, ISS (part of detection of temperature stimulus involved in sensory perception of pain)

regulation of stem cell proliferation (biological process, GO:0072091)
- HMGB2: involved in, ISS

regulation of transforming growth factor beta2 production (biological process, GO:0032909)
- TGFB2: involved in, ISS

renal water absorption (biological process, GO:0070295)
- HAS2: involved in, ISS

respiratory electron transport chain (biological process, GO:0022904)
- PPARGC1A: involved in, ISS

response to antibiotic (biological process, GO:0046677)
- HSP90AA1: involved in, ISS

response to cold (biological process, GO:0009409)
- HSP90AA1: involved in, ISS
- HSPD1 (60 kDa heat shock protein, mitochondrial): involved in, ISS

response to growth hormone (biological process, GO:0060416)
- AKT1 (RAC-alpha serine/threonine-protein kinase): involved in, ISS

response to heat (biological process, GO:0009408)
- HSP90AA1: involved in, ISS

response to insulin-like growth factor stimulus (biological process, GO:1990418)
- AKT1: involved in, ISS

response to light stimulus (biological process, GO:0009416)
- GNAT1: involved in, ISS (part of pinealocyte; part of pineal body)

response to lipopolysaccharide (biological process, GO:0032496)
- HMGB2: involved in, ISS

response to muscle activity (biological process, GO:0014850)
- PPARGC1A: involved in, ISS
- CAPN3: involved in, ISS

response to progesterone (biological process, GO:0032570)
- TGFB2: involved in, ISS

response to wounding (biological process, GO:0009611)
- TGFB2: involved in, ISS

response to zinc ion (biological process, GO:0010043)
- CRIP1: involved in, ISS

salivary gland morphogenesis (biological process, GO:0007435)
- TGFB2: involved in, ISS

sarcomere organization (biological process, GO:0045214)
- ACTN1: involved in, ISS (occurs in skeletal muscle myoblast)
- CAPN3: involved in, ISS

self proteolysis (biological process, GO:0097264)
- CAPN3: involved in, ISS

signal transduction (biological process, GO:0007165)
- TGFB2: involved in, ISS

signaling (biological process, GO:0023052)
- TGFB2: involved in, ISS

skeletal muscle fiber development (biological process, GO:0048741)
- ACTN1: involved in, ISS (occurs in skeletal muscle myoblast)

skeletal muscle satellite cell migration (biological process, GO:1902766)
- RHOA (Ras homolog family member A): involved in, ISS

slit diaphragm assembly (biological process, GO:0036060)
- PTPRO: involved in, ISS

thiamine metabolic process (biological process, GO:0006772)
- ACP3: involved in, ISS

transforming growth factor beta receptor signaling pathway (biological process, GO:0007179)
- TGFBR1: involved in, ISS
- TGFB2: involved in, ISS

vascular endothelial growth factor receptor signaling pathway (biological process, GO:0048010)
- SULF1: involved in, ISS

vasodilation (biological process, GO:0042311)
- F2RL1: involved in, ISS

wound healing, spreading of cells (biological process, GO:0044319)
- RHOA: involved in, ISS
